Compound: PMID26924192-Compound-105
Species: Homo sapiens
Database: DGIdb

Targets (4):
- BRD2 (bromodomain containing 2): TTD
- BRD3 (bromodomain containing 3): TTD
- BRD4 (bromodomain containing 4): TTD
- BRDT (bromodomain testis associated): TTD
